cellular response to curcumin
Mus musculus, Gene Ontology annotations

Any process that results in a change in state or activity of a cell (in terms of movement, secretion, enzyme production, gene expression, etc.) as a result of a curcumin stimulus.

Identifier: GO:1904644
Parent terms: is a cellular response to ether; is a cellular response to ketone; is a response to curcumin
Aspect: biological process
Evidence codes: IEA electronic annotation

Genes annotated directly (1):
- Lrrk2 (leucine-rich repeat kinase 2): involved in, IEA
